ATF6 (activating transcription factor 6)
Homo sapiens, ChIP-Atlas target genes

Method: ChIP-seq peaks within 1 kb of the transcription start site, averaged over public experiments; at most 1,000 genes are listed

Genes ranked by mean peak score (1000):
NPAS4 XKR7 IQSEC3 MTRNR2L2 HTR5A L1CAM MTRNR2L8 CELSR3 EPHA10 GLRA1 RANBP3 YJU2 ATL3 HPCA CPLX2 RAB37 SNAP25 BARHL1 LHFPL5 PCNA MAPK8IP2 CHGB CYB5R4 OGDHL PAXBP1
PIK3R3 RFC1 E2F3 HES3 TMED1 SRRM3 VGF SCRT1 NPPB PTPRN SLC12A5 DNAJC11 SLC39A3 KCNK12 HEMK2 RGPD2 RGPD1 KCNH6 ZCCHC7 ANK1 DIABLO SST CHRNB2 VPS29 RAD9B
SCG3 GRM1 RNF130 USP14 H4C15 H4C14 RPL31 MCM6 CHRM4 POLR2J3 H4C12 COL6A1 MMP24 AIP ACTL6B ZCWPW1 MEPCE H4C11 CCDC92B TRIM44 PMVK HDAC2 KATNA1 NUP214 ABCA3
SCAMP5 WDR74 DHX40 SPOP WASHC2C CEP295 SLC7A6OS PRMT7 THAP7 SVOP TOP3B UTP11 SEZ6L2 ASPHD1 DHDDS XKR9 LACTB2 PDE1C GPR158 TPH2 LEMD3 HBQ1 PGBD5 MRPL40 HIRA
STMN3 EIF2B3 KDM3A LZTR1 CDCA7 NOLC1 MARCHF4 CELF6 SYNJ1 DNAJC6 H4C3 CSTF3 CHGA TMEM181 CRH VWC2L RTL10 GNB1L CPNE9 CERS6 TRMT2A RANBP1 MGA CCDC83 TCAIM
NSUN5 UNC80 SEZ6 PRKDC MCM4 NDUFS7 ELMOD1 ZYG11A PTPRS EBNA1BP2 CFAP57 ZNF280D NRSN1 MED15 EIF3B NBPF1 SCRT2 SLBP PC DGCR8 NOL7 TMEM109 LOC112694756 WTAP SOD2
HLTF SGTA ZNF580 E2F6 AP3B2 LRRC37A3 GP1BB AGBL3 TMEM242 SRP19 RUNDC3A MST1 GRM2 TATDN3 NSL1 KLF11 IFT56 GPR78 STX18 CPNE4 PDE4C MED23 POLR2J SMARCD2 TTI2
CALB1 TMEM268 NDUFAF1 INTS12 GSTCD AAR2 TBC1D13 LUC7L SNF8 GTF3C3 GATAD2A UNC13A PMS2 AIMP2 TASOR NME1-NME2 NME1 ODC1 HMGA1 FAM111A CDK5RAP1 SCAND3 PRAME IPO4 TMEM179
DNAH14 POLDIP3 SCGN CTNNB1 RPP25 CCDC107 SLC37A4 NDUFS3 KBTBD4 EFCAB13 RPA2 RSPH3 RINT1 CYP2R1 NXF1 KRR1 TMEM106B KHSRP AK2 UNK MANEAL THUMPD3 NEURL2 CTSA ZFYVE27
BICDL1 RIF1 DDIT4 FAM133B DCPS CLCN7 NUF2 SNRPB FUS TRIM67 WDR36 PBLD HNRNPH3 SF3A3 LRRC59 PPIL2 DCAF10 RNF32 ARFGAP3 SAR1B SIRT4 FRG1 EXD1 CHP1 GPR6
ERRFI1 DUS1L SRSF1 RNF227 MAJIN BCL7C ZNF75A TIGD7 THNSL1 STX16 RPS7 SRSF7 LCLAT1 CDK5RAP3 DHX9 ZNF74 GDAP1 S100A8 RBM28 FBXO4 MRPL21 IGHMBP2 HERC3 TINF2 TRIM59
MRPL53 POLE4 FAM53C CDC25C PAQR4 NPDC1 EFHD1 CETN3 CRBN CC2D1A BRME1 HES6 NTSR2 ZSCAN30 LARP1 UBE2L3 TFRC CCNL1 CACNG3 TACO1 TK1 LTBP4 EXOSC6 ZP3 PTP4A2
PRMT5 MSL2 FANCD2 IFT38 UBE2Q1 KIAA1958 DDX1 HSDL2-AS1 PLEKHM3 METTL2B SP9 RBM34 GINS3 SNAP47 JMJD4 HS3ST2 SLC25A51 MLF1 FANCL C19orf53 POLR3E DYRK3 AGPS SNRPE RBBP5
RPS10-NUDT3 RPS10 NUP205 CHEK1 STEAP1B PEX3 ADAT2 YPEL1 CNTRL C5 ZNF785 SF3A2 PLEKHJ1 ZBTB45 PPFIA4 PDS5A GTF2H2 ZNFX1 RRP1B HSF2BP CPPED1 PRDX1 TIGD1 EVI5 EIF4E2
RBSN H2BC17 H2AC17 DCP1A CASP2 LSM2 ZFR SCAND1 RSRP1 TBC1D15 FAM228B DDX56 TRMT61B TMEM230 STK25 CKLF-CMTM1 CKLF ALKBH2 THAP5 DNAJB9 TOMM22 LAMTOR5 KCNH4 COPS6 TXLNA
DHX8 ANKRD36C TOMM5 UQCC2 PSMF1 NUP54 N4BP2 STX4 GCFC2 SYN1 SRSF6 RPL10A GJA10 CTCFL KIF2A GTF3C5 SYCE2 DPY19L4 RPL5 RAD50 POLR3D NOC3L EDC4 PCCB RABGGTA
KANSL3 RFC4 PYURF PIGY ZNF473 VRK3 TEX15 EPHX2 ATP5MC3 MRPS34 MMADHC EME2 C12orf57 TTC4 PSMD5 HNRNPF H4C4 H4C2 ANKRD36 MAPK1 SNX17 EIF2B4 SURF6 AURKAIP1 GOPC
PHF1 ASNS SAYSD1 RIOK2 VARS2 TLR5 CLTCL1 CENPS-CORT CENPS CCZ1B SF3B6 NMS SYT5 SUGCT SLC44A1 MPLKIP MLLT1 CLCC1 CALM1 TMBIM6 RPP40 TRIP4 MITD1 BBS1 PALB2
DCTN5 CD320 AKAIN1 OPRM1 ELOVL1 ZNF165 TOR1AIP1 CUL5 MTF2 HES4 GTF2H2C ZNF292 VPS25 TMEM101 SNRPB2 SNAP29 PI4KA UBN2 NADK2 CCDC59 BMS1 TIPIN MSH5 NR1H3 C10orf88
ACP2 RPS20 RNF187 SPAG4 TMEM185B GTF2H2C_2 DUS2 DDX28 KDM1A ZSCAN25 MTIF2 SRRT PSMD7 LRRC10B EZH2 SMG5 PGRMC2 GPN3 FAM216A TPK1 NOL10 NDUFB2 LUC7L2 TAOK2 CMTR2
LTV1 H2BC12 H2AC12 MRPS15 OLA1 INTS2 DMAP1 TTPAL PSMA1 FMNL3 C14orf119 ACIN1 TSLIG1 TMA16 RBBP4 PEBP1 NUBP1 HTR1A ATR WASL ATP2A1 AARS2 ZNF391 NAGK LAGE3
ZNF721 VTA1 TRUB2 SLC25A13 PIGG NMBR MTHFD2 COQ4 ZKSCAN8 UBR2 TAF5 NET1 RGS16 NUP62 IL4I1 DGCR6L ATF5 PODXL2 MRPL39 HDAC4 USP47 CITED2 LCMT2 MAPDA AATF
ZNF644 WDR48 SDHAF2 SCN11A FBLL1 CPSF7 PET117 KAT14 H1-2 ZCCHC3 SEC62 RPS8 NFYC MKRN1 MCM3 LDHA SLX9 DERL3 CDC27 ZFP1 DSTYK COMT ZNF627 RPTOR KRI1
KCTD5 ASNSD1 ASDURF KCNB1 UFD1 DIMT1 CDC45 RBL1 ZSCAN12 IFT70A ATAD2 TATDN2 STAM2 SEC14L1 MTHFS MEX3D ABCF1 ZNF425 ZNF398 TEX30 SLC35A3 RBM15 HEATR5A CCDC88A H1-4
RIMOC1 DYNLT2 ERMARD SMIM12 NCOA7 TEX14 RAD51C PA2G4 NSFL1C METTL9 LRIF1 IL10RA C1orf53 AP3S2 TRA2B SPG11 GBA1 CWC25 COQ8A RPL37 LATS1 GNPDA2 CCAR2 ERCC6 SLC30A6
PDIA4 TRIAP1 TBL3 SLC25A3 INAFM2 CFDP1 THOC3 SLC3A2 ITFG2 SEPSECS RPS3A MCM7 AP4M1 TNFRSF8 SMDT1 FAM227B DTWD1 DNA2 XTBD1 PDCD6IP NUB1 DNAJC2 CASC3 INKA2 GALK2
PSMD3 DTX2 ZNF595 TTC33 TSFM TAF1C P2RX6 LRCH3 SLC24A1 INTS14 GOLGA8A CTXN2 AQR TMEM167B SLX1B SLX1A FOXRED2 BOLA2B BOLA2 ADSS1 RNF34 EBAG9 XRCC2 ID1 H3-3B
CTSF ZC3H6 SEH1L LAMP1 DYNLT1 ATAD3A UTP3 TUBA1B NOB1 FYCO1 COQ5 OSTM1 NEU1 ADK SLC25A21 KAT5 MRPL17 MAPK8 KLHL20 ZC3HC1 PHF20 FH TCFL5 MVD WDR76
SSBP1 MRPS23 METTL8 HNRNPH1 DCAF17 RTL8A NUDC HLCS EIF3CL EIF3C DEF6 AGGF1 MEAF6 IRF9 FAM3C RAB3GAP2 MLH1 EPM2AIP1 ACBD6 MAP2K2 INTS5 RPL15 POP7 POLK NKIRAS1
MESP2 HSPA1B CERT1 PRRC2B MDC1 FMC1-LUC7L2 FMC1 CCT2 PPM1G PEDS1-UBE2V1 PEDS1 EXO1 DYNLT2B GLB1L2 EXOC2 TIMM22 SNRPD1 RPL22 HECTD1 FAM149B1 ECD DNTTIP2 AAAS ZNF628 YIF1A
TMEM267 SMG8 RUVBL1 KNTC1 ACTR3 SPATC1L HSP90AB1 ZNF487 DNAJA2 ZNF84 PLAG1 FMR1 EIF2D CHCHD7 TTC32 STAU1 FBXO5 DDX27 ACSL6 USP4 STAG3 GPC2 DNAJB12 SDF2L1 MFAP3
FAM114A2 WDR70 VPS52 UGP2 TANK RPS18 GEMIN7 FBXL17 SPHK1 RABGEF1 R3HCC1 PPP1R12B CENPH CCDC66 ZSCAN26 RAB35 P4HA1 MRPS18C HELQ ZNF248 ZBTB4 SELENOH PPIG POLR2A TRIM45
STYXL1 LENG8 COMMD1 ATF3 USP37 TM2D1 RABIF NRL CRELD1 CNOT9 BPHL WDR24 SUPT3H STAT3 PIGF FER CRKL CRIPT ABT1 TBX1 GCHFR TEX10 POGLUT3 PARP1 NDUFA12
MCOLN1 GSTK1 FASTKD4 RFC2 PRRG2 NOSIP ATP5F1B ZMPSTE24 VPS72 TUBD1 SEC22C RPS6KB1 RCCD1 MBTPS2 DLGAP4 CBLL1 TRMO RAD9A ESYT2 PTPDC1 POLR3B POLG MRPL44 IDH3B DDX50
TOLLIP MARCHF7 ZNG1E ZNG1C SLC45A4 OPA1 DLD ATP5MC2 AP5S1 SLC1A5 SIRT1 PPP4R3B PLS1 NUP153 NUP107 C5orf24 RIMBP3C RIMBP3B PSMD12 POLR1F PHOSPHO2 CFAP210 TARBP2 PDE3B MRTO4
H2BC11 H2AC11 EMC1 RRP15 PREPL GPSM3 GPATCH4 CAMKMT BRK1 ATXN7L2 ZNF3 XRRA1 TARDBP SPCS2 LMTK2 CISD1 TMEM186 SLC7A5 SEC13 PMM2 MAN2C1 HMGCL GORASP2 YARS1 TUT1
THOC1 STXBP3 STT3B S100PBP DOHH TSSK6 RUSF1 RPP38 NDUFA13 MRPL3 MOB4 KLHL36 HIRIP3 HIKESHI XPO5 STXBP2 POLH EZR RGL2 HILPDA GMNN FBXW2 EXOG YTHDF2 USP32
NEK3 ATIC TSPO RHBDD1 TRAPPC3 SNRNP48 SEC22B GARS1 UFL1 SEPTIN5 PAQR7 ATAD2B ASCC1 ANAPC16 ACYP2 H2AC19 H2AC18 GCC1 UCHL5 SPRYD3 SCAF11 RO60 PLLP LEKR1 ANKRD36B
RFXANK BORCS8 TAF12 NFE2L1 IMMP2L GAGE2C GAGE2B GAGE2A CIMIP6 SERF1B SERF1A RASL11B HAUS4 H4C8 DPY30 AGK XYLB THADA RMDN2 CCNC UTP18 TSEN54 TMEM209 SUGP2 NPL
MBTD1 DCLRE1C CASKIN2 ARMC6 SRP68 NDC80 METTL4 GPN2 RPL13 U2SURP TMEM41A TMEM222 PPARD PDRG1 OTULIN BBS5 B2M ANKRD46 ZNF460 RAB18 PDE7A CEP350 URGCP UBE2D4 PRPF4
